centronuclear myopathy 4
Xenopus laevis, Alliance of Genome Resources disease annotations

An autosomal dominant centronuclear myopathy that has material basis in heterozygous mutation in CCDC78 on 16p13.3.

Identifier: DOID:0111224
Synonyms: CCDC78-RELATED CONDITION; CNM4; CONGENITAL MYOPATHY WITH INTERNAL NUCLEI AND ATYPICAL CORES
Parent terms: is a autosomal dominant centronuclear myopathy; is a congenital structural myopathy
Evidence codes: IEA electronic annotation

Associated genes (1):
- ccdc78.S (coiled-coil domain containing 78 S homeolog): implicated via orthology, IEA based on CCDC78 (Hsa)
